Organism: Caenorhabditis elegans
Source: WormBase anatomy annotations

Genes expressed here (2):
- egl-18 (Putative transcription factor egl-18): WBPaper00004833
- elt-6 (Transcription factor elt-6): WBPaper00004833

Structure: MSpapppp
embryonic cell
Identifier: WBbt:0006591
Parent terms: is a embryonic cell
